# protein-exporting ATPase activity

Organism: Pseudomonas aeruginosa PAO1
Source: Gene Ontology annotations
Aspect: molecular function
Evidence codes: IEA electronic annotation; ISS sequence or structural similarity

Enables the transfer of a solute or solutes from one side of a membrane to the other according to the reaction: ATP + H2O + protein+(in) = ADP + phosphate + protein+(out); drives the concomitant secretion of proteins.

Genes annotated directly (4):
- PA0686 (type II secretion system protein HxcR): enables, IEA; ISS
- PA1697 (type III secretion system ATPase): enables, IEA
- secA (preprotein translocase subunit SecA): enables, IEA
- xcpR (type II secretion system protein E): enables, IEA

Identifier: GO:0008564
Synonyms: ATPase-coupled protein transporter activity
Parent terms: is a protein-transporting ATPase activity
